Organism: Homo sapiens
Source: Enrichr library PheWeb 2019
Set type: genes mapped to variants associated with a trait
Resource: http://pheweb.sph.umich.edu/

Genes (29):
RETREG2, IFI27L1, RTP4, PEX5L, LINC02912, SUPT3H, SERPINA10, TANC1, LRFN5, CNPPD1, OPCML, TSPAN9, GRID2IP, ZNF678, RARB, OBP2B, STK32B, PTPRD, SERPINA1, FLJ20306, SIX2, MVB12A, CFAP20DC, SUMF1, ENOX1,
ENPP6, PPP4R4, ZFAND2B, SDK1

Gene set: Disorders of plasma protein metabolism
